protein import
Rattus norvegicus, Gene Ontology annotations

The targeting and directed movement of proteins into a cell or organelle. Not all import involves an initial targeting event.

Identifier: GO:0017038
Synonyms: protein uptake
Parent terms: is a protein transport
Aspect: biological process
Evidence codes: IEA electronic annotation; IMP mutant phenotype; ISO sequence orthology; ISS sequence or structural similarity

Genes annotated directly (3):
- Lrp2 (LDL receptor related protein 2): acts upstream of or within, ISO | involved in, IMP PMID:16128811; IEA
- Snx33 (sorting nexin 33): involved in, IEA; ISO
- Clu (clusterin): involved in, ISS; ISO

Genes annotated directly: acts upstream of or within, ISO (4):
B4galnt2, C1qtnf4, Fkrp, Wdr72

Genes annotated directly: involved in, ISO (4):
- Apoe (apolipoprotein E)
- Chrd (chordin)
- Gpihbp1 (glycosylphosphatidylinositol anchored high density lipoprotein binding protein 1)
- Prf1 (perforin 1)
